Organism: Homo sapiens
Source: ChEA3 tissue library, urinary
Content: genes co-expressed with the factor in samples of this tissue

Co-expressed genes (300):
ILK, YAP1, TRIOBP, NBPF7P, TMEM256-PLSCR3, SPDYE12, RCN1, PRICKLE2, E2F4, GPN1, REP15, AC093724.2, ARL2BP, PTCHD3P1, RP3-461F17.3, IFNWP19, RCN1P2, CDC42EP3, CH17-13I23.3, RPSAP41, GPR55, CHSY3, FAM90A1, TMEM265, RPL23AP53,
ZFP90, MRPS31P4, PFN1P6, VIPR2, RP11-274B21.12, RFPL1, ATG101, RP11-403P17.5, MIPEPP3, KCTD11, LA16C-306E5.2, RP11-1223D19.2, RP11-81A22.5, AC027682.1, SNCAIP, TSTD3P, WASHC2FP, RP11-795F19.5, ZCCHC18, MBL1P, C16orf46, RP11-458D21.5, RP11-506K19.1, RP11-322E11.6, RP11-55J15.2,
RP1-37E16.12, AC023908.1, FAM86HP, BLID, RP11-403F21.4, FSIP1, TRGV5, RP11-404P21.9, PRSS3, FAM86FP, GLUD1P3, RP11-96L14.7, RP11-478C6.2, RP11-12A20.11, PFN1P3, RP11-382B18.5, IGHE, IFITM4P, RP11-23J9.7, RPS4XP16, AP002884.2, ATE1OSP, DEFB109B, ZNF137P, NUP210P3,
CCDC192, PARP4P3, ITGA9, AC005779.2, LGALS9DP, OR52H2P, PPP1R2P1, CTD-2313N18.7, RP11-1221G12.2, PIK3R6, RP11-756A22.7, SIGLEC22P, ENPP7P1, RP4-614O4.11, SMURF2P1, RP11-402G3.3, IDSP1, H3P4, RP11-697N18.3, AC018804.6, ANOS2P, SUGT1P1, RP11-472I20.5, GARIN4, RP11-402G3.5,
OVCA2, AC131097.4, DEFB109D, BMS1P21, ZBTB45, RP11-505K9.4, RP11-508N22.9, ULK4P1, RP11-301M17.1, TRGV2, NSFL1C, SVIL2P, CCDC150P1, FAM238A, ANTXRLP1, BMS1P10, INHCAP, SPTLC1P1, KLRA1P, PTMAP4, RP11-885B4.2, TEX21P, AMY1B, HCG22, RP11-266K4.1,
RP11-98L12.2, SPIN4, CTC-295J13.3, FADD, RRN3P2, DEFB109A, ZBED1, RP11-231C14.6, HCG27, CH17-478G19.2, MBL3P, RP11-134G8.6, GOLGA8M, ARSLP1, AGAP10P, AC243587.1, HMGN2P5, RP11-343C2.9, ZNF512, GPR79P, RP11-903H12.5, RP11-303G3.6, CTD-2285G11.1, RP3-465N24.5, MBLAC1,
RP11-77K12.5, ZNF705A, MRPL35P3, PFN1P4, OR7E13P, RP11-58C22.1, YTHDF3, RP11-236F9.2, TUBB8P11, RP11-551L14.8, CCL27, AC016582.2, RP11-453E17.3, TRBV27, NRN1L, RPS10P2, FAM187B2P, AP003419.11, RP11-586K12.13, PGBD4P3, TRGV1, RP11-274B21.13, RP11-727A23.1, PKD1L3, ZNF705EP,
RP11-123K3.4, RP11-672F9.1, SYNJ2BP-COX16, OR2A1, AC010547.9, AC213203.1, RP5-937E21.8, AC090958.5, RP11-369J21.13, RP11-403I13.9, NTF3, PFN1P8, RP11-248C1.3, TRGV3, RP11-193F5.4, MICE, CTXN2, RP11-529I21.2, HSFY2, GLUD1P2, NKX6-2, CSPG4P5, CTD-2207L17.1, KRTAP5-2, KIZ,
RP11-474N8.9, FGF10, PRICKLE1, OR2A20P, XX-FW81066F1.2, RAET1G, STRIP1, RP11-403I13.4, OR5BK1P, RP11-407P15.1, FAM90A2P, CSAG2, TEX12, RP11-643G16.4, SPDYE18, HNRNPCP7, RP11-15B24.3, RIOX1, SPNS1, RP11-27I1.4, RP11-611L7.2, RP11-727A23.8, RP11-104G3.2, BMS1P7, AF011889.5,
RP11-214K3.25, RP11-108M9.5, CSPG4, OR5AH1P, AC130709.1, OR52V1P, TBC1D26, OR2C3, RP1-302G2.5, CYP4F25P, ACSM4, TMED7-TICAM2, C1QTNF9B, PHF24, SRP54-AS1, MRPL35P2, HNRNPA1P7, RNASE3, OR8T1P, RP11-157L3.6, ORAI3, SAPCD1, ADAM21, RP11-145E5.5, RP4-777O23.3,
NPIPB1P, ZFP92, INCA1, RPL23AP1, RP11-844P9.2, RP11-340E6.1, RP11-763B22.3, CSPG4P10, RPL23AP34, SERTM2, BMS1P12, RP11-192N10.2, AK1, RP11-848G14.2, TPTE2P3, GNG2, SLX1B, SHISA6, RP11-342A23.1, PABPC5, RP11-456N14.6, AC007272.3, TP53TG3D, ZNF174, AC055876.1,
RP13-33H18.1, MGAT2, PPP1R2, RP11-73B2.6, ULK4P2, RAB44, LINC03124, RP11-84A14.6, GS1-259H13.13, MED27, CTD-2116N17.1, EXO5, RP11-244K5.6, RP11-119D9.4, RP11-50E11.2, TRGV4, GCSHP3, RSU1P3, VPS11, CHMP4A, TRIL, BTNL10P, RPS21P4, SNRPCP9, RP3-370M22.8

Transcription factor: FOXL1 (forkhead box L1)
